# hypophosphatasia

Organism: Rattus norvegicus
Source: Alliance of Genome Resources disease annotations
Evidence codes: IEA electronic annotation

A syndrome characterized by disruption of mineralization of bones and teeth that has material basis in mutation in the ALPL gene on chromosome 1p36.12.

Associated genes (4):
- Akp3 (alkaline phosphatase 3, intestine, not Mn requiring): implicated via orthology, IEA based on PHO8 (Sce)
- Alpi (alkaline phosphatase, intestinal): implicated via orthology, IEA based on PHO8 (Sce)
- Alpl (alkaline phosphatase, biomineralization associated): implicated via orthology, IEA based on PHO8 (Sce); IEA based on ALPL (Hsa)
- Alpp (alkaline phosphatase, placental): implicated via orthology, IEA based on PHO8 (Sce)

Identifier: DOID:14213
Synonyms: deficiency of alkaline phosphatase; hypophosphatasias
Parent terms: is a autosomal genetic disease; is a syndrome; is a metal metabolism disorder
Child terms with annotated genes: adult hypophosphatasia (1); infantile hypophosphatasia (4); childhood hypophosphatasia (1)
